Gene set: CTSK
Species: Homo sapiens
Database: Harmonizome dataset Pathway Commons Protein-Protein Interactions
Description: cathepsin K. The protein encoded by this gene is a lysosomal cysteine proteinase involved in bone remodeling and resorption. This protein, which is a member of the peptidase C1 protein family, is predominantly expressed in osteoclasts. However, the encoded protein is also expressed in a significant fraction of human breast cancers, where it could contribute to tumor invasiveness. Mutations in this gene are the cause of pycnodysostosis, an autosomal recessive disease characterized by osteosclerosis and short stature. [provided by RefSeq, Apr 2013] (NCBI Entrez Gene Database, 1513)
Link: http://www.ncbi.nlm.nih.gov/gene/1513
Set type: interacting protein
Association: protein-protein associations from low-throughput or high-throughput protein-protein interaction data
Measurement: association by data aggregation

Genes (23):
HLA-DQB2, HLA-DQA1, HLA-DQA2, HLA-DRB1, KNG1, FGFR3, SERPINB3, HLA-DQB1, COL18A1, HLA-DRA, TLR9, CD74, HLA-DPA1, LIG4, SERPINB13, HLA-DPB1, TLR7, SPARC, HLA-DRB4, MMP7, HLA-DRB3, MMP13, HLA-DRB5
